TET1-21451524-MESC-MOUSE
Mus musculus (genes given as human orthologs), Harmonizome dataset ChEA Transcription Factor Binding Site Profiles

Study: PMID:21451524
Set type: transcription factor binding site profile
Association: gene-transcription factor binding site profile associations from low-throughput or high-throughput transcription factor functional studies
Measurement: association by data aggregation

Genes (1677):
ZNF362, MCTP1, XKR8, SDC3, NBAS, KLF6, RPS19BP1, TXK, MTG2, PDCD2L, MTOR, DLG4, RAD51AP2, ATRN, RPUSD1, AXIN1, CSNK2A2, GUCY1A2, PSMC4, CGREF1, GEM, ARSA, RASL10B, SLC29A3, SPINT4,
ING1, SLC16A13, KCNK3, GMEB1, KCNN3, SLC43A2, PPP1R13B, TIMM50, RRN3, PDLIM7, INCA1, HOXB9, FLII, PDXDC1, RBM22, BCL11B, NCAPD2, TRIM50, KIF3C, MIS18A, USP4, CMKLR1, RNF180, CYBRD1, CYP2G1P,
NELFE, NSG2, SERTAD1, DCTN4, GIGYF1, HCN2, PPIL1, MCPH1, SCD5, LTBP3, FAM110D, CYP17A1, KLHDC7A, SH3TC1, FAM170B, ZMAT5, ZNF358, PTH, CD14, C2orf81, TMEM123, KLHDC10, UMPS, LMNB2, SF3A1,
ZNHIT3, DNAAF2, WTIP, DHRS11, CDAN1, SPPL2C, PRIMPOL, MOGS, ZRSR2P1, FASN, NMT2, HDHD2, DDX41, CACNA2D2, ALKBH8, WRAP73, MC1R, MAP1LC3B, MTHFSD, NLRP5, CDK4, CTTNBP2NL, AKAP7, PPP4R3B, PIGO,
HAUS7, TNS4, RBMXL2, TEKTIP1, MIR190B, TELO2, MRPS15, DDIT3, KDM1A, POLR1B, TMEM184B, XBP1, CPSF6, CCND2, MDFIC, TNFRSF14, MEST, CKS1B, ATP1A2, MRPL54, CCT4, PRADC1, MIR382, IRF5, ANKRD52,
TK1, HOXA9, NMRK2, ARHGAP45, LMNA, HLA-DRB5, RBP7, XPO1, NMNAT2, MRPL45, TBC1D10A, TAFA3, PLIN4, SMIM24, DMTF1, MIR195, TNFSF13B, CD3E, MPG, VMAC, WDR48, MMP28, NLRX1, CST11, CYREN,
WASF2, POLR1E, UBE2Z, COX4I1, TLN1, C1D, CALB1, ECHDC3, AP3D1, ANTKMT, INPP4B, RTF1, HOXC11, UNC45B, OR2B2, BAD, HES5, LY6K, SLC25A34, ACTR1A, FGF11, ALDOC, MED21, METRN, GUSB,
PPOX, KDELR3, HS3ST2, PSAP, GSDMA, SMUG1, JAM3, TP53, ACSF2, BLTP1, SIN3B, NDST3, CABP7, ZFTRAF1, STAT5A, TLCD1, SNORA62, FEM1A, IL17RE, P2RX3, MPST, STOML2, ADAR, MEN1, ACSM4,
BRSK1, ZBTB2, SIX6, DPCD, SNORA68, ZNF112, TCOF1, GAL3ST3, THOC5, CASKIN2, SRM, CNOT10, CIMIP7, BAIAP2L2, DNAJC4, UBL7, SPNS1, FBF1, CTXN1, SEC14L4, TAP1, NT5C3A, ISLR2, ZNF616, RAMP3,
MIDN, NKAIN4, KCNK4, JUND, PAX3, RHBDL1, PPP1R16B, BRMS1, PCDHGA6, TATDN2, ARL5C, LSM6, STOX1, DNAH2, ATP2A2, CORT, CDH16, GNAS-AS1, RCC2, ARF4, MST1, VAMP5, WDR54, WRAP53, ZNF516,
KIF3A, STAC3, TRIAP1, CHRNA7, PCSK4, MLF2, HID1, FOXS1, VPS35, TEX46, PIP4P2, CUL9, GYS2, SCGB3A1, SSTR3, ATP6V1C2, SYNCRIP, SEPTIN4, UBTD2, MPIG6B, CLVS1, SLC71A1, PIK3IP1, STRIP2, CLIP2,
SGCA, POLR1C, CNOT8, GLOD4, HPCA, SCARF1, PLXNB2, GCM1, MIR103A2, PIK3AP1, ENPP7, PDGFA, F12, SGSH, ITPR3, IFRD2, ADAMTS4, NLRP4, SMIM5, UPK2, HSPA1B, AGPAT5, ZBTB25, CISH, FBXW11,
DAZAP1, HSPBP1, COL13A1, HPDL, RYBP, SIRT1, C12orf60, GPT, FAM20C, SNORA7A, RGS17, UNC13D, CNKSR3, TBC1D30, CALB2, ATXN7L3, DHDDS, VAMP4, SLC25A39, RXYLT1, RNASEH2C, SNRPA, ZNF780A, RPL32, EFEMP1,
SERPINA3, CNRIP1, CFAP418, CSAD, SMTNL1, CPED1, PRPF4, ARL3, CEP131, INO80B, RELA, NOS3, LRRC14, FLNC, PRKACA, CTSF, LIN28A, SDC4, ZDHHC24, ZBED6, AFMID, FAM131C, RBM4B, ARHGEF7, CACNA1H,
FBXO42, H2BP2, MMACHC, VASN, TPD52L2, TP53INP1, GCK, RPL23A, HM13, RESP18, ZFP30, MYO1C, CTSK, DCAF12, HOXC12, LTBP4, EHD1, WBP1, HOXD12, CHAMP1, PHB1, TRIP12, LYPD5, PPIA, POLR3K,
DYNLT2, SPRED2, EIF4E1B, HOXA3, RPS10, PLIN5, SDSL, RASSF1, CD300LG, SLC25A45, ZNF443, STK10, TFEB, AIF1, CENPS, PLK3, MRPL2, MPND, IFNAR2, TSPAN9, MPHOSPH9, QNG1, HSF2BP, MKRN1, CNBD2,
TCF7, TWNK, ZMYM6, KISS1, SELENOP, COL4A2, LRCOL1, EIF4ENIF1, SLC39A4, IFNAR1, CPOX, PRTN3, RPL18A, HOXA11-AS, PFAS, CHRNG, CERK, TMEM64, COL17A1, SLC35B4, MAP3K10, SLC38A12, PCDHGC5, CTSA, ZNF791,
TBX2, TSHZ3, UGGT1, EFNB3, ZC3H6, PGP, DMBX1, RINT1, TYW1, AP3M2, DRAM1, LTAP1, SNHG11, CARMIL2, STAT6, EXOSC3, FBXL15, SRSF6, ABI3, RTKN, HAS2-AS1, POLE3, KPNA6, CLASP1, ZBTB12,
CNIH2, ARC, MMP16, PLCB3, ARF5, GDI2, UNC93B1, ACAP1, PLEKHH3, UBR2, TSPAN15, PTGES3, INPP5J, NBN, SPTBN2, ATF7IP2, DCUN1D5, RCOR2, PDCD6IP, RHEBL1, CELSR1, SUOX, MIR22, PCDHGB4, SNORD37,
NRAS, IGSF6, HOXA6, LYN, NOTO, NHERF4, CTNNBIP1, MECR, PPP1CA, CCM2, TMEM59L, C1orf146, MTPAP, LRFN4, PRRT4, CDCA3, CCDC86, NEFM, SHROOM3, RSPO1, ARFGAP1, C2CD2, PYGO2, SPMAP2, CUL2,
SORD, MATK, PCDHB3, FBXO39, INVS, CGN, C11orf68, FITM2, ARHGAP17, SLC2A8, ZSWIM1, ZSWIM3, RAB1B, RAG1, CYB5R3, PLA1A, ABCA7, LRG1, ARMCX2, SMARCD1, SNORA28, TMEM17, YDJC, CDK2, PTPRN,
SLC5A10, SYNGR1, VARS1, BPNT1, NIPSNAP1, ETV4, NT5C, SPATA25, HIGD1B, STK40, PAQR6, MYL6, MLXIP, COMMD5, HOXB5, KBTBD11, ZDHHC12, AAMP, GLDN, TRIM62, AKAP8, MRPL12, KCNE1, HIGD2A, ACAA1,
RPL37A, TRIP6, RNF34, ZNF428, IP6K1, EXOC7, MIB1, DAPL1, ZNF740, HES7, FBXO17, FADS6, PAXIP1, FBXL18, MGST2, PRKCZ, PCMTD1, RTL9, ACTR6, TMPO, TLX3, PDIA3, RPA2, ATP13A2, GABRP,
GPX6, MPDU1, RPGRIP1L, PPP3R1, CHCHD10, MAJIN, WNT9A, TBC1D20, BCL6B, PALM2AKAP2, OGDH, ITGA3, SLC22A17, PLEC, DLX6, RIMS3, KBTBD2, TRMT44, KDM6B, IGFALS, ZHX2, MIR10B, MACROH2A2, FKBP11, TTC4,
SBK1, BCL2L10, PKD1, IGSF8, NCKIPSD, AFG3L1P, ARCN1, TERF2IP, PROC, CA3, TMEM256, ANKRD35, LOC102723545, NEUROD2, TWF2, ARF1, HCRTR1, SOCS7, SPEN, EIF5A, CELA2A, PCDHGA7, MYL1, OXCT1, SLC35E2A,
BCL10, MIR182, PAK2, PHC2, UBE2V2, GLIS2, NME2, SLA2, TAC1, MANEAL, BOP1, NR4A3, SND1, NDUFA6, UQCR11, GPX4, ATG4D, CBX7, COLEC12, BCL11A, POLD2, LOXL4, ASXL2, WDPCP, ULK3,
GBA2, RAB11FIP4, MET, FCSK, GFPT2, MOB3C, PTPRE, PCSK9, MCFD2, TMEM106B, GGNBP2, CDC42BPG, RTN4, SNRNP48, SF1, PHF14, ZMYND11, ME3, FRAT1, CASD1, EGFR, LZTS2, MLKL, PGBD1, SLC29A1,
ATP9A, RAB4A, FTCD, RAD51D, ZNF280B, ATOX1, PRSS50, LRP12, ECEL1, CHKB, WDR83, RAB2A, POLE, ADCY1, MEX3A, RASGRP2, HLA-A, BAMBI, GOLM1, DAPK3, CCDC87, PCYT2, MIR324, PPP1R14D, LMAN1L,
GRAMD2B, TMOD3, PEDS1, NRARP, PGAM5, C11orf86, HSPA8, CPM, PER1, HEXA, EPHB2, ALPG, SPINDOC, CALU, CCDC88A, ZBTB24, CHKA, SLC75A1, AGPAT2, SLC29A2, UBL3, PIP5K1A, GAS2L1, ADIPOR1, BCCIP,
SFTPB, H2BC9, B3GAT3, RNF166, SNORD58B, FLYWCH1, B4GALT7, DDX46, STX6, TAF7, GPHB5, PEX3, SLC44A4, RAD18, UGDH, ACVR1B, CAV1, FXN, FOXR1, FBXW10, COX6A1, SRCIN1, C7orf57, MAP3K11, SRSF10,
TXN2, NAT8, NPAS4, MRPL42, CHD7, PNPLA1, GOT1, CNEP1R1, DPEP2, RAB3GAP2, CYSRT1, POLD4, DYNC1I1, LOC102288414, SERTAD2, OPRL1, RNU11, ACSF3, POU5F1, MUC4, PAG1, MNMIP1, COL5A3, UBE3B, CCDC158,
MYO16, EDC4, DHX33, ANKRD13B, PM20D1, TSPAN33, LRFN1, HOXD11, WIPF2, RIMBP2, TEKT5, TFAP2C, SPAG1, TJP3, BTBD2, CTCFL, AEBP1, CHCHD7, PTGES3L, DUS3L, SMO, WNT10B, AMN, CLSPN, NKX1-2,
DUSP1, PVT1, TTBK1, TNS2, LSG1, MIIP, DNAJC27, SNORD83B, SETD6, PITRM1, FBXO27, ORC6, ITGAD, CATSPERD, IGFL3, NNMT, PARP3, ASB15, SAP30BP, HSPB9, SMIM7, HOXC9, KCTD11, MCTP2, CHRM4,
MACROD1, RTL6, MTMR11, PURB, ATG2A, TLX2, CHPF, ACADVL, SPATA2L, AIFM3, PLEKHJ1, GNG11, HEXIM1, ERAL1, ATP11A, ZFP36L2, ZCCHC9, TRIR, ARHGEF18, GRHPR, HSBP1L1, TM9SF3, MTMR4, ATP6V1B1, SYT13,
FDX2, MNT, TAF5, R3HDM4, IFT80, UBXN1, FOXP2, EN2, TNRC18, HYAL3, GPR3, DNAH17, RGS19, CASTOR1, THOC1, TUBB4B, ZSCAN30, AHNAK, TRIM69, SMIM14, THOP1, PFN3, ZNHIT2, MPZL1, SHARPIN,
ABHD14A, LFNG, GSTT2, WNT7B, MROH8, BEND3, MTCH2, SMYD1, BRME1, LEPROTL1, SF3B4, CDK2AP2, HROB, ASCC2, PHOX2A, SCARNA17, CDK5, OSCP1, FZR1, FKBP2, CTBP1, SHC1, SVOP, SPRTN, UBXN4,
CCSAP, PNPLA6, ANKRD6, HSPA12B, AZIN1, MIR367, C19orf47, TBX4, TGS1, WNT5B, FGR, ZBTB34, AMZ2, ANXA9, GNB2, CREB3L3, SH3PXD2B, HOXC6, TIMM8B, CXCL16, COTL1, CTIF, RPS26, CORO2B, ADAP1,
USP21, LRRC10, RCC1L, DYNC2I2, ATXN1L, RPAP1, IRAK2, RIOX2, AGAP3, EVI5L, MRPS10, IFFO1, PHF13, TRIM8, CAMLG, IP6K2, CFAP52, GATA6, AZGP1, ANKRD9, ADAM9, SLC7A6OS, STAP2, RAPGEF4, APOF,
RPL12, SERPINB6, MIR141, MIR129-1, OSM, DBNL, LIMS2, FBXO25, AP5B1, DDX51, GNB1L, CENPM, LYNX1, NOS1, CHEK1, CDR2L, MYO5C, CA5A, RTEL1, GLTP, MALL, CDHR2, NUBP2, PBX2, RAB18,
PLS1, CFAP69, TCAF1, SRSF9, SELENOM, PARS2, CCDC186, CRELD1, RNF123, UBE2L6, FBXO48, TCTA, AGO1, FIBP, RHBDD3, LBX1, ASB13, DLGAP2, ATP6V0A1, PTH1R, SNORD47, ZNF821, FBXO5, CBARP, MTRF1L,
NFKB2, LOXHD1, RIPOR3, CPNE9, YIF1B, RAB5B, CDC6, SLC34A3, VPS37D, LRRC25, RHBG, ZBTB49, ACAA2, TNFRSF25, PCDHGB1, CNKSR1, PRDM11, CCNE2, OR51E1, PHF11, CROCC, CAND2, PHLDA3, HOXD9, ZNF827,
UPF3A, MRPS12, ZNF385A, IFFO2, PUS10, ABHD13, ALOX12, HBZ, LEFTY2, FAM110B, GDF6, ZSCAN29, SCP2, FAM120B, HP1BP3, SMPD2, ABHD15, HAX1, PCDHB13, TNNI3, CACNA1I, TNK1, ELOVL3, CLTB, CRTAC1,
LCMT2, BTBD9, PIP5K1B, EEF1A2, KIF5A, PAN2, NECTIN1, SYVN1, STX7, GLRX5, POLR3E, TCAIM, KAT2A, RNFT2, TESMIN, H2AC20, SVIL, SSNA1, KREMEN2, CCDC28B, IFT122, MUSK, MIR132, TTL, C8orf82,
TP53I11, BECN1, C6orf120, TSR1, KLHL40, SELENBP1, GDE1, NLE1, CNR2, RRP1B, MLX, TRAPPC5, CAMSAP3, FAM107B, SENP3, PCDHB17P, IL11RA, TUBA1B, CCR8, DPH2, SMC4, PADI4, MARS1, TCF7L1, RASA4,
EXOSC4, ALKBH2, ST6GALNAC1, TNFRSF13C, CDPF1, C10orf53, LY6G5C, DIP2C, RHPN1, INO80C, SNAPC2, MAPK4, SLC6A4, CCDC136, FOXN4, HIP1R, SPOCD1, MAPK8IP2, SNORD12, HOXA10, RBM24, RUNDC1, PAFAH2, MADD, HOXD13,
DPP8, HOXA4, ATP6V1F, PMVK, RREB1, CLSTN3, MOS, PRR11, ASS1, GOLGA7B, HS6ST3, DGCR2, PCDHGB5, AIFM2, SWI5, BRPF3, PTGDS, IP6K3, TIMM10, LRSAM1, POLR3H, GDNF, DDX23, SPATS2, RPL13,
LRRC46, KCTD20, MASP2, RNPEPL1, ISCU, ANKRD36, HOXB6, CATSPER4, RAB27A, EHBP1L1, NAPRT, CTDSP1, PSME4, AKNAD1, UCK1, SMIM12, CUL7, RAE1, TAOK3, WNT9B, ELAVL3, TMPRSS9, VPS54, UBXN2B, NCOA5,
SLC35G2, COX19, PGAM1, UBE2Q1, GPBP1L1, SKAP2, ST8SIA2, YIF1A, TTC19, CDC42EP5, GRB2, ZFR2, GGT7, H1-0, AGER, CASP6, PITPNM1, SOHLH1, GMFG, OSBP2, HILPDA, TRAIP, PIP4K2C, PLCD3, PHACTR4,
B4GALNT3, DNAAF5, MYO9B, FNDC8, TEX38, CDC42EP1, LDLRAD4, TNP2, CDCA5, ADGRE4P, PNPT1, ELP5, NRXN2, CUX2, HDHD3, MRAP, FUT7, RASA2, CRIPTO, NPDC1, LHX5, STXBP2, GNB5, CLDN22, CARD10,
NHERF1, CHMP4B, PGA5, BMI1, TMEM102, NAT10, GPAT2, DHPS, TMEM134, VSTM2A, POLL, SUPT5H, CCNF, DTNB, LIME1, FAM161A, HOXB13, TNNC2, ALKBH5, MAP4K5, CABP1, ERGIC1, NXPH4, NCOA3, CPNE2,
RAB31, RIN1, CFAP44, HOXA11, DNASE1L2, TAAR3P, FAM217A, STAT1, CCDC142, MIEF2, PPY, NEK6, SCX, NRBP2, HCN4, DERL2, COL1A2, PIGX, SPMAP1, FPGS, TBXA2R, GON4L, MTVR2, GIT1, VSIG10,
DNAJC22, JCAD, VWC2, ZNF184, CCDC182, MDK, TEKT1, GAR1, MAPK15, SPRING1, CHD4, PPP1R12C, SMARCC2, TAMALIN, FAM110A, MIRLET7B, CFD, SLC22A3, MXD3, ZEB1, SNORD7, RMND1, FZD8, MRPL21, YBX2,
ACY1, NDUFS2, SACK1A, PHLDB3, WAC, FARP2, PIGL, PLCG2, MISP, EFEMP2, DYNLT2B, VTN, HOXB4, KCNIP2, PRSS42P, HOXC4, MCOLN1, ARIH2, GSTT4, CPT1A, RBM12B, SHKBP1, TTLL4, VPS28, B3GNT1,
ATP1A4, FBL, EIF3F, TRERF1, ADAM28, FANK1, TIAM1, MIOX, BEST1, DUSP18, FMNL1, RASL10A, TMEM114, NAT8B, MGP, ADCY3, CCR7, KLHDC8A, RYK, PTPRZ1, JAGN1, CPT1B, PRR13, UPP1, DLX5,
AP1B1, TNFAIP6, CORO6, TWF1, CERS4, DNMT3A, POU6F1, CCDC62, LAMC3, NFATC3, NOP16, RUFY1, PCNA, TULP1, COG8, PGK2, C11orf24, UAP1L1, SNX8, ZFYVE21, PCDHGC3, POMP, EIF1AD, EXOG, HOXD3,
RABL6, SLC12A5, CBR3, SOX1, DNAAF10, COXFA4L2, ENDOG, NEK8, RTBDN, SNRNP25, GASK1A, ABCC2, LSM14B, DNPEP, DMAC2L, KMT5A, PKDCC, ARHGEF10, TMEM106A, HOXB7, NMT1, ASB3, LYZL6, YTHDF1, SNORA15,
KMT5B, DISP3, GCNT2, CACNA2D3, PHF19, MAFG, CAV2, SKIDA1, MIR212, KRCC1, SDHC, MRPL22, MYL7, CTPS1, NOB1, ZC3H12D, RNF181, PARD6A, FIBCD1, NELFCD, JPH2, CYP4A11, MRPL43, CHD3, NUDT3,
DPP3, HADHA, HTR3B, PTPDC1, NEAT1, DDX49, CDK15, MYPN, HOXA1, LARP4B, RALB, COMMD3, KCTD9, BRAP, MAP4K2, RHOH, NAA30, EAF2, TXNIP, TMEM121B, MROH7, NXPH1, SERPINE1, UQCC3, ADRM1,
SIGMAR1, DES, LRRC75B, GUCY2GP, GPR142, PELI3, TUBA1A, C8orf76, HSPA1L, EPOP, CINP, CNDP2, OTX1, MFSD12, PUM1, TMEM132E, SLC25A38, CLCF1, GHRH, EYA3, NEURL4, ANAPC11, GLMP, MRPL11, CSRNP2,
VPS51, TRIM17, KCNAB3, ZBTB8B, CALHM1, MYDGF, MPRIP, TRIM56, EOMES, NAXD, CREB3L2, C1QL4, SCN8A, CBX8, FOXC2, PEG10, TGFBI, BEND6, PLBD2, COX5B, PHPT1, RAB3D, SP6, ZDHHC5, SNORD67,
IMPA1, COA3, BNIPL, TCF19, MICOS13, GPR61, TES, NPRL2, VIPR1, WDR18, VIRMA, C1QB, ANGPT4, PCDHA7, SLC39A11, PNPLA3, BCL2L1, ACE, NFKBIZ, SDCBP2, HTR6, GMPPB, MAPK1, ACTL6B, TFAM,
SLC44A3, ZNRD2, BMF, CDNF, DPYSL5, SLC9D1, YKT6, RPL8, SSH1, POLR2F, AP4E1, GCC2, CD248, PYM1, HLA-DMB, LRRC24, HMGN2, FAM151A, SLC38A10, RHOD, MAML1, TMEM94, DCLK3, SLC4A1, ROBO4,
SERPINA10, RNF215, ERBB2, AUP1, MYO1A, CNPY3, COL18A1, IGLL1, OTUB1, PES1, WNT16, EEFSEC, ANKRD42, MSI1, ACOX3, CBX6, MIR199B, NUTF2, TRPC6, CRYBB3, CCDC159, MAPK11, VMO1, MAST3, ADCY5,
LRRC23, ADAM33, SLC27A4, ZBTB44, RMDN1, PSMC3IP, SDHAF3, RNF125, ENO3, DTX3, GAL3ST1, RUNX1T1, PTPN1, ZPR1, SPRY1, C5orf47, CSF3, LSM12, ADAMTSL2, PLAA, MAFA, DRC3, DCLRE1C, PHF12, CLN8,
GFUS, ENO2, SEC14L2, MIR379, GP5, NUP98, TBATA, ALG3, SLC66A1, FOSL1, UGT1A1, GREB1L, MAP2K7, TMEM203, AZIN2, GBX2, OR11G2, GGT5, SDS, GRIN2B, CYP4F2, FCRL1, PRELID1, CDC16, RBPMS2,
DDN, SCUBE3, GAS2L2, MIOS, CORO1B, TEC, ANGPTL4, DNAJB8, DGKZ, PPP1R9A, CFL1, RAB5C, ACBD7, SART3, JRK, SLC49A3, NCKAP5L, TOR3A, CLHC1, ATP5F1E, CYP26C1, SBNO2, LIF, ATF4, HSD11B2,
TANC1, ZC3H12C, CD300LF, CACNB1, ACADS, NUDT8, NFE2L1, KLHL12, RPL41, POLH, FAM171A1, AGPAT1, ENTPD2, KBTBD3, MST1R, ZNF729, NAA38, TOB2, TIA1, AMIGO2, DUSP15, CHAC1, OR4K2, TBC1D13, POLR2H,
PADI6, CALCOCO2
